# mRNA splicing, via spliceosome

Organism: Danio rerio
Source: Gene Ontology annotations
Aspect: biological process
Evidence codes: IBA biological aspect of ancestor; IDA direct assay; IEA electronic annotation; IMP mutant phenotype; ISS sequence or structural similarity

The joining together of exons from one or more primary transcripts of messenger RNA (mRNA) and the excision of intron sequences, via a spliceosomal mechanism, so that mRNA consisting only of the joined exons is produced.

Genes annotated directly (12):
- bud13 (BUD13 homolog): acts upstream of or within, IMP PMID:29969449 | involved in, IBA
- cwc15 (CWC15 spliceosome associated protein): involved in, IEA; ISS
- ddx46 (DEAD-box helicase 46): acts upstream of or within, IMP PMID:22442707; IMP PMID:23635340 | involved in, ISS; IBA; IEA
- gpkow (G-patch domain and KOW motifs): involved in, IEA; ISS; IBA
- prpf31 (PRP31 pre-mRNA processing factor 31 homolog (yeast)): acts upstream of or within, IMP PMID:21801444 | involved in, IEA; ISS; IBA
- rbmx2 (RNA binding motif protein X-linked 2): acts upstream of or within, IMP PMID:29969449 | involved in, IEA; IBA
- rnpc3 (RNA-binding region (RNP1, RRM) containing 3): acts upstream of or within, IMP PMID:24516132 | involved in, IBA
- sf3b4 (splicing factor 3b, subunit 4): involved in, IBA; IEA
- smn1 (survival of motor neuron 1, telomeric): acts upstream of or within, IMP PMID:24218366
- smu1a (SMU1 DNA replication regulator and spliceosomal factor a): involved in, IEA; ISS
- snrpe (small nuclear ribonucleoprotein polypeptide E): involved in, IEA; ISS
- srrm4 (serine/arginine repetitive matrix 4): involved in, IDA PMID:30833759

Genes annotated directly: involved in, IEA (25):
sf3b1, cdc5l, sf1, yju2, ddx41, zrsr2, snrnp200, phf5a, wbp4, gcfc2, tfip11, aqr, snrpc, dhx32b, ddx23, prpf8, snrpd2, slu7, yju2b, paxbp1, lsm7, rbm17, cfap410, smu1b, rsrc1

Genes annotated directly: involved in, IBA (24):
- rbm5 (RNA binding motif protein 5)
- rbmx (RNA binding motif protein X-linked)
- wdr83 (WD repeat domain containing 83)
- ncbp2 (nuclear cap binding protein subunit 2)
- cwf19l1 (CWF19 like cell cycle control factor 1)
- hnrnpa3 (heterogeneous nuclear ribonucleoprotein A3)
- nova2 (NOVA alternative splicing regulator 2)
- prpf38b (pre-mRNA processing factor 38B)
- cwf19l2 (CWF19 like cell cycle control factor 2)
- cirbpb (cold inducible RNA binding protein b)
- snrpb2 (small nuclear ribonucleoprotein polypeptide B2)
- ddx39b (DExD-box helicase 39B)
- mettl16 (methyltransferase 16, N6-methyladenosine)
- dhx40 (DEAH-box helicase 40)
- bud31 (BUD31 spliceosome associated protein)
- zgc:103692 (zgc:103692)
- rnps1 (RNA binding protein S1, serine-rich domain)
- rbm6 (RNA binding motif protein 6)
- rbm48 (RNA binding motif protein 48)
- rbm10 (RNA binding motif protein 10)
- ubl5 (ubiquitin like protein 5)
- ddx39aa (DExD-box helicase 39Aa)
- dbr1 (debranching RNA lariats 1)
- snrnp35 (small nuclear ribonucleoprotein 35 (U11/U12))

Genes annotated directly: involved in, IEA; IBA (9):
- prpf6 (PRP6 pre-mRNA processing factor 6 homolog (S. cerevisiae))
- zcrb1 (zinc finger CCHC-type and RNA binding motif 1)
- lsm6 (LSM6 homolog, U6 small nuclear RNA and mRNA degradation associated)
- dhx8 (DEAH-box helicase 8)
- snrpg (small nuclear ribonucleoprotein polypeptide G)
- lsm8 (LSM8 homolog, U6 small nuclear RNA associated)
- snrpa1 (small nuclear ribonucleoprotein polypeptide A')
- lsm3 (LSM3 homolog, U6 small nuclear RNA and mRNA degradation associated)
- crnkl1 (crooked neck pre-mRNA splicing factor 1)

Genes annotated directly: involved in, ISS (6):
bcas2, cactin, cwc22, mettl14, rbm8a, syf2

Genes annotated directly: involved in, ISS; IBA (5):
sart3 prpf38a eif4a3 casc3 sf3b3

Shown not to apply (1):
- mettl3 (methyltransferase like 3): involved in, ISS

Further genes annotated to more specific terms (45):
- tssc4 (tumor suppressing subtransferable candidate 4)
- luc7l (LUC7-like (S. cerevisiae))
- khdc4 (KH domain containing 4, pre-mRNA splicing factor)
- celf3b (cugbp, Elav-like family member 3b)
- si:ch211-107m4.1 (si:ch211-107m4.1)
- prpf18 (PRP18 pre-mRNA processing factor 18 homolog (yeast))
- gemin7 (gem nuclear organelle associated protein 7)
- qkia (QKI, KH domain containing, RNA binding a)
- prpf39 (PRP39 pre-mRNA processing factor 39 homolog (yeast))
- rbm22 (RNA binding motif protein 22)
- si:ch211-114c17.1 (si:ch211-114c17.1)
- celf1 (cugbp, Elav-like family member 1)
- prmt7 (protein arginine methyltransferase 7)
- ddx5 (DEAD-box helicase 5)
- puf60b (poly-U binding splicing factor b)
- srpk3 (SRSF protein kinase 3)
- puf60a (poly-U binding splicing factor a)
- ddx17 (DEAD-box helicase 17)
- srpk2 (SRSF protein kinase 2)
- coil (coilin p80)
- prpf4ba (pre-mRNA processing factor 4Ba)
- trnau1apa (tRNA selenocysteine 1 associated protein 1a)
- celf3a (cugbp, Elav-like family member 3a)
- si:dkey-86e18.1 (si:dkey-86e18.1)
- si:dkeyp-104f11.2
- hnrnpul1l (heterogeneous nuclear ribonucleoprotein U-like 1 like)
- usp4 (ubiquitin specific peptidase 4)
- clasrp (CLK4 associating serine/arginine rich protein)
- ilf3b (interleukin enhancer binding factor 3b)
- hnrnpub (heterogeneous nuclear ribonucleoprotein Ub)
- hnrnpua (heterogeneous nuclear ribonucleoprotein Ua)
- celf4 (CUGBP, Elav-like family member 4)
- gemin6 (gem nuclear organelle associated protein 6)
- sf3a1 (splicing factor 3a, subunit 1)
- u2af2a (U2 small nuclear RNA auxiliary factor 2a)
- scnm1 (sodium channel modifier 1)
- qki2 (QKI, KH domain containing, RNA binding 2)
- scaf11 (SR-related CTD-associated factor 11)
- si:ch211-220i18.4 (si:ch211-220i18.4)
- sfswap (splicing factor SWAP)
- rsrp1 (arginine/serine-rich protein 1)
- gemin2 (gem nuclear organelle associated protein 2)
- trnau1apb (tRNA selenocysteine 1 associated protein 1b)
- celf2 (cugbp, Elav-like family member 2)
- sde2 (SDE2 telomere maintenance homolog (S. pombe))

Identifier: GO:0000398
Synonyms: nuclear mRNA splicing, via spliceosome
Parent terms: is a RNA splicing, via transesterification reactions with bulged adenosine as nucleophile; is a mRNA processing
Child terms with annotated genes: spliceosomal complex assembly (28); alternative mRNA splicing, via spliceosome (14); spliceosomal snRNP assembly (15); spliceosomal complex disassembly (1); spliceosomal conformational changes to generate catalytic conformation (4); mRNA cis splicing, via spliceosome (22); spliceosome-depend formation of circular RNA (3)
